ZNF266 (zinc finger protein 266)
Homo sapiens, ChEA3 tissue library, muscle

Content: genes co-expressed with the factor in samples of this tissue

Co-expressed genes (300):
AHSA2P, TRIM52, DDX17, HERC2P9, RBM5, NKTR, GK5, LUC7L, PNISR, DCAF16, NR2C2, NCBP3, ZMAT1, NAIP, ALG10B, MSH5, ZNF529, STARD9, MDM4, LRIG2, OGT, VPS54, AGO3, NBPF9, PHIP,
DMTF1, ZNF83, RBM6, VPS13B, MCOLN3, DNM3, CREBZF, CSPG4P12, HPS4, CARF, SCAI, ANGEL2, NSUN5P1, ZFP14, ZNF445, SREK1, C2CD5, WDR27, ZNF789, S100PBP, POGZ, NPHP3, KLF8, SSBP2, ZNF514,
ENOSF1, USP49, TPCN2, ZNF37BP, WASH5P, CEP95, DIP2A, ZNF431, CATSPER2, RPS6KA5, CLEC2D, CFLAR, ZNF207, ARHGAP28, BAZ2B, PLEKHM1P1, SMAD2, PHC3, PLEKHH2, MED28, YTHDC2, GTF2IP20, GPALPP1, ZGRF1, INPP5B,
ZNF483, RP11-484L7.2, SHPRH, INTS3, ZNF347, CNKSR3, TTLL3, ZBTB37, GOLGA2P5, CCDC14, MRE11, AC024560.3, ICE2, ZNF224, RP11-1023L17.1, RGPD6, ZNF621, ZNF736, ZNF587, ZNF891, ZNF8, HACE1, C3orf62, CAPS, PCNX4,
RABGAP1L, NR2C1, MCM9, REL, NHLRC2, SZT2, ZNF562, MPV17L, ZNF154, RBM39, CCDC162P, RP11-124L9.2, DENND11, GTF2IP7, ZNF814, ZNF84, ALG9, LHFPL5, CTCFL, DOCK9, FNTA, TNRC6A, TIGD1, SNX29P2, ZNF793,
MBD5, ZNF280D, ZNF655, AP3B2, RBM28, DDHD2, ANKLE1, ATXN3, ZNF875, CASP10, MMS22L, PAAF1, FMO5, RNF125, KANSL1, ZNF506, PTBP2, PCF11, BTAF1, PXYLP1, SFXN2, CA5B, TMEM170A, TRDMT1, RFX3,
AP000347.2, KATNAL2, MON2, SYNRG, ACP6, FBXL20, CROCCP3, C12orf76, TEX35, ZNF549, DENND6A, ERVW-1, ITK, TTC34, OCLN, PEX26, UBN2, HYKK, RP11-386I23.1, ATAD2B, ARPIN, WDR90, ZNF37A, LRCH3, ELMO1,
ACSBG1, CTD-2554C21.2, NEDD4, PAXBP1, HERC2P2, MAPKAPK5, ZNF678, ADAM32, ARL10, DOCK8, RP11-15J10.8, MAGI2, MARCHF1, ZNF714, ATG16L2, PKD1L2, COL24A1, ZNF493, HELB, RBM23, GTF2I, SYTL1, GABPB2, MKLN1, RP11-226E21.4,
TMC2, TARBP1, RBM26, ZNF559, BCAS3, DDHD1, CLN5, L3MBTL1, ZKSCAN8, FRRS1L, BMS1P1, ZNF264, SCART1, COL28A1, ZNF662, PDE6A, GOLGA8N, TET2, ZNF426, ZNF26, SPIRE2, EP400P1, PPIP5K2, ZNF660, EFHC1,
WDR93, ZNF780A, ZNF44, UGT1A1, ST8SIA1, WDR59, RP11-9J18.1, SENP6, POLR2J3, CFAP70, GLB1L3, ARHGAP32, CD160, ALPK1, DNM1P51, UBR5, ZNF382, TMEM168, B4GALNT2, CENPC, CEP43, MBTD1, ZBTB25, ZNF791, ZNF589,
RP11-453N18.1, CD28, ZFYVE16, SLC35A3, GOLGA6L9, NOPCHAP1, FNBP4, ZNF606, RP11-111M22.2, MACROD2, INTS6, SLC25A36, FLVCR1, TYW5, POU5F2, KANSL1L, RP11-646I6.3, NHSL2, MYSM1, ABCC9, BCLAF3, ZNF675, USP37, ZNF440, KIAA0825,
SACK1F, ARID1B, NOX5, ZNF141, ZNF419, ZNF430, REPS2, PDE12, AKR7L, SSTR2, CEP126, RPAP2, SMG1, C2orf92, DFFB, NPIPB4, SERPINA10, OGA, CBFA2T2, ZNF441, ATM, ZNF519, CCDC144BP, AC010886.2, TMEM236
